Organism: Homo sapiens
Source: TransmiR v3, ChIP-seq

Level 1: binding at a predicted promoter (3):
hsa-mir-3648-2, hsa-mir-10396a, hsa-mir-12136

Transcription factor: DDX39B (DExD-box helicase 39B)
